Compound: Kinome_10
Species: Homo sapiens
Database: DSigDB
Evidence: kinase inhibitor profiling, Roche panel

Targets (12):
- SLK (STE20 like kinase): Ki 10.0 nM
- FYN (FYN proto-oncogene, Src family tyrosine kinase): Ki 10.0 nM
- JAK3 (Janus kinase 3): Ki 7.94328 nM
- ROCK2 (Rho associated coiled-coil containing protein kinase 2): Ki 10.0 nM
- PRKCD (protein kinase C delta): Ki 7.94328 nM
- CSNK1G2 (casein kinase 1 gamma 2): Ki 6.30957 nM
- PRKAA1 (protein kinase AMP-activated catalytic subunit alpha 1): Ki 3.98107 nM
- GSK3B (glycogen synthase kinase 3 beta): Ki 10.0 nM
- CLK2 (CDC like kinase 2): Ki 3.98107 nM
- PKN2 (protein kinase N2): Ki 2.51189 nM
- DYRK1A (dual specificity tyrosine phosphorylation regulated kinase 1A): Ki 3.98107 nM
- CDK5 (cyclin dependent kinase 5): Ki 5.01187 nM
